GO term: ATPase inhibitor activity
Species: Aspergillus nidulans FGSC A4
Database: Gene Ontology annotations
Description: Binds to and stops, prevents or reduces an ATP hydrolysis activity.
Identifier: GO:0042030
Synonyms: adenosinetriphosphatase inhibitor
Parent terms: is a molecular function inhibitor activity
Aspect: molecular function
Evidence codes: IBA biological aspect of ancestor; IEA electronic annotation

Genes annotated directly (3):
- sti1 (Hsp90 cochaperone STI1): enables, IEA
- ANIA_07504 (uncharacterized protein): enables, IBA
- ANIA_04500 (uncharacterized protein): enables, IEA
